# acetylcholine catabolic process in synaptic cleft

Organism: Caenorhabditis elegans
Source: Gene Ontology annotations
Aspect: biological process
Evidence codes: IC inferred by curator

The chemical reactions and pathways resulting in the breakdown of acetylcholine that occurs in the synaptic cleft during synaptic transmission.

Genes annotated directly (2):
- ace-1 (Acetylcholinesterase 1): involved in, IC PMID:10891266
- ace-3 (Carboxylic ester hydrolase): involved in, IC PMID:10891266

Identifier: GO:0001507
Synonyms: acetylcholine breakdown in synaptic cleft; acetylcholine degradation in synaptic cleft
Parent terms: is a acetylcholine catabolic process; part of synaptic transmission, cholinergic
